# MSppppap

Organism: Caenorhabditis elegans
Source: Alliance of Genome Resources curated wild-type expression

Embryonic cell of pedigree MSppppap.

Genes expressed here (3):
- elt-6 (Transcription factor elt-6): (Nematoda Life Stage, in situ reporter) PMID:11532911
- hlh-1 (Myoblast determination protein 1 homolog): (Nematoda Life Stage, immunohistochemistry) PMID:2175254
- egl-18 (Putative transcription factor egl-18): (Nematoda Life Stage, in situ reporter) PMID:11532911

Identifier: WBbt:0006659
Parent terms: is a body wall muscle cell from MS lineage; is a embryonic cell; is a DLR muscle
